microRNA set: GAUGAAA
Species: Gallus gallus
Database: miEAA, miRBase Seed family mature

microRNAs (1):
gga-miR-10585-5p
